Organism: Homo sapiens
Source: Enrichr library MAGMA Drugs and Diseases
Set type: genes mapped to variants associated with a trait
Resource: https://github.com/nybell/drugsets/tree/main/DATA/GENESETS

Genes (21):
- CDK1 (cyclin dependent kinase 1)
- P3H3 (prolyl 3-hydroxylase 3)
- DRD1 (dopamine receptor D1)
- ABCB1 (ATP binding cassette subfamily B member 1)
- CYP3A5 (cytochrome P450 family 3 subfamily A member 5)
- SLC6A4 (solute carrier family 6 member 4)
- GNB3 (G protein subunit beta 3)
- TP53 (tumor protein p53)
- CFL1 (cofilin 1)
- HTR1A (5-hydroxytryptamine receptor 1A)
- ACE (angiotensin I converting enzyme)
- CYP2B6 (cytochrome P450 family 2 subfamily B member 6)
- IDH1 (isocitrate dehydrogenase (NADP(+)) 1)
- ATXN2 (ataxin 2)
- REEP5 (receptor accessory protein 5)
- HLA-A (major histocompatibility complex, class I, A)
- JUN (Jun proto-oncogene, AP-1 transcription factor subunit)
- SRP19 (signal recognition particle 19)
- COMT (catechol-O-methyltransferase)
- SLC6A3 (solute carrier family 6 member 3)
- CYP3A4 (cytochrome P450 family 3 subfamily A member 4)

Gene set: Premenstrual Syndrome
